DGIdb Drug Targets 2026
Organism: Homo sapiens
Source: Harmonizome
Sets of proteins targeted by drugs by data aggregation

## ONO-8713
Genes: PTGER1

## OCTOCOG ALFA
Genes: F8

## COMPOUND 7 [WO2012007375]
Genes: IRAK1, IRAK4

## CAROTEGRAST METHYL
Genes: ITGA4

## FOSFOSAL
Genes: COX8A

## CPN-219
Genes: NMUR2

## EPINASTINE
A benzazepine that is 6,11-dihydro-5H-dibenzo[b,e]azepine in which the azepine ring is fused to the e side of 4,5-dihydro-1H-imidazol-2-amine. (Chemical Entities of Biological Interest Ontology, CHEBI_51032)
Genes: HRH2, HRH1, DRD1

## SPM-354
Genes: S1PR3, S1PR1

## UCPH-101
Genes: SLC1A3

## THYROTROPIN-RELEASING HORMONE
Genes: TRHR

## [125I][HIS9]GHRELIN (HUMAN)
Genes: GHSR

## COMPOUND 12P [LARSON ET AL., 2017]
Genes: TLR8

## PROKINETICIN-1
Genes: PROKR2, PROKR1

## METHAPYRILENE HYDROCHLORIDE
Genes: HRH1, KCNH2

## T84.66
Genes: CEACAM5

## GSK-270822A
Genes: YES1

## THIOGUANOSINE
Genes: PAX8, PLK1, IDH1, KDM4A, EHMT2

## MEASLES VACCINE
Genes: TLR3, HLA-DQA1, HLA-B, HLA-DRB1

## [1-HYDROXY-2-(1,1':3',1''-TERPHENYL-3-YLOXY)ETHANE-1,1-DIYL]BIS(PHOSPHONIC ACID)
Genes: GGPS1

## RIVOCERANIB MESYLATE
Genes: KDR

## COMPOUND 17F [PMID: 19632837]
Genes: CARM1

## HUMAN INTERLEUKIN-2
Genes: IL2RG, IL2RB, IL2RA, IL2

## INSULIN PORK
Genes: INSR

## CALCITONIN
Genes: CALCR

## ANTI-PSCA MONOCLONAL ANTIBODY AGS-1C4D4
Genes: PSCA

## COMPOUND 1 [PMID: 21273063]
Genes: GPR119

## PEGUNIGALSIDASE ALFA
Genes: GLA

## COMPOUND V [PMID: 29351497]
Genes: RGS17

## VASCULAR DISRUPTING AGENT BNC105
Genes: TUBB

## ALRESTATIN
Genes: HSD17B10

